Organism: Homo sapiens
Source: Harmonizome dataset GeneRIF Biological Term Annotations
Set type: biological term
Association: gene-biological term associations from literature-supported statements describing functions of genes
Measurement: association by literature curation

Genes (89):
ABCD1, ACAN, ADD3, AFG3L2, ALDH2, ALS2, AP4B1, AP4E1, AP4M1, AP5B1, ATL1, ATXN1, ATXN2, ATXN3, BMPR2, C19orf12, C9orf72, CCT5, CD274, CYP2U1, CYP7B1, DDHD2, DPY30, ERLIN2, F12,
FA2H, FOXP3, GBA2, GBE1, GLRX5, HLA-B, HLA-C, HLA-DRB1, HSPD1, HSPE1, IBA57, IFNL3, IL15, IL18, IL6, JAG2, KCNJ8, KIF1A, KIF1C, KIF5A, KLRK1, L1CAM, LOC647275, MARS2, MT-ATP6,
MT-ND1, MTHFR, MTRFR, MYH1, NEFH, NEFL, NFKB1, NIPA1, NOTCH1, PDCD1, PI4K2A, PLCD1, PLP1, PSEN1, REEP1, REEP2, RTN2, SACS, SAX1, SLC2A1, SLC33A1, SPART, SPAST, SPG11, SPG19,
SPG21, SPG34, SPG7, TAX1BP1, TECPR2, TGFB1, TH, TNFRSF4, VAMP1, VEGFA, VPS37A, WASHC5, ZFYVE26, ZFYVE27

Set: spastic
